Organism: Caenorhabditis elegans
Source: WormEnrichr library GO Biological Process 2018
Set type: genes annotated to a Gene Ontology biological process

Genes (32):
- aars-1 (Alanine--tRNA ligase, mitochondrial)
- aars-2 (Alanine--tRNA ligase, cytoplasmic)
- cars-1 (Cysteine--tRNA ligase, cytoplasmic)
- dars-1 (Aspartate--tRNA ligase, cytoplasmic)
- ears-1 (glutamate--tRNA ligase)
- ears-2 (Nondiscriminating glutamyl-tRNA synthetase EARS2, mitochondrial)
- fars-1 (phenylalanine--tRNA ligase)
- fars-2 (phenylalanine--tRNA ligase)
- fars-3 (Phenylalanine--tRNA ligase beta subunit)
- gars-1 (Glycine--tRNA ligase)
- glp-4 (Valine--tRNA ligase)
- hars-1 (Histidine--tRNA ligase)
- iars-1 (Isoleucine--tRNA ligase, cytoplasmic)
- iars-2 (isoleucine--tRNA ligase)
- lars-1 (Leucine--tRNA ligase)
- lars-2 (leucine--tRNA ligase)
- mars-1 (Methionine--tRNA ligase, cytoplasmic;tRNA-binding domain-containing protein)
- mrpl-39 (Mitochondrial Ribosomal Protein, Large)
- pars-1 (proline--tRNA ligase)
- pars-2 (Anticodon-binding domain-containing protein;Proline--tRNA ligase;putative proline--tRNA ligase, mitochondrial)
- prx-10 (Peroxisome biogenesis factor 10;Tryptophan--tRNA ligase, mitochondrial)
- qars-1 (glutamine--tRNA ligase;putative glutamine--tRNA ligase)
- rars-1 (putative arginine--tRNA ligase, cytoplasmic)
- rars-2 (putative arginine--tRNA ligase, mitochondrial)
- sars-1 (putative serine--tRNA ligase, cytoplasmic)
- sars-2 (serine--tRNA ligase)
- tars-1 (Threonine--tRNA ligase, cytoplasmic;threonine--tRNA ligase)
- vars-1 (valine--tRNA ligase)
- wars-1 (Tryptophan--tRNA ligase, cytoplasmic)
- Y105E8A.20 (Methionine--tRNA ligase)
- Y54E10A.6 (B3/B4 tRNA-binding domain-containing protein)
- yars-1 (Tyrosine--tRNA ligase)

Gene list: tRNA aminoacylation for protein translation (GO:0006418)
